# regulation of astrocyte chemotaxis

Organism: Macaca mulatta
Source: Gene Ontology annotations
Aspect: biological process
Evidence codes: IEA electronic annotation

Any process that modulates the frequency, rate or extent of astrocyte chemotaxis.

Genes annotated directly (1):
- GPR183 (G protein-coupled receptor 183): involved in, IEA

Further genes annotated to more specific terms (1):
- CCR2 (C-C motif chemokine receptor 2)

Identifier: GO:2000458
Parent terms: is a regulation of chemotaxis; is a regulation of glial cell migration
Regulates: regulates astrocyte chemotaxis
Child terms with annotated genes: positive regulation of astrocyte chemotaxis (1)
